# ZFP28_TARGET_GENES

Organism: Homo sapiens
Source: MSigDB 2026.2.Hs, GTRD transcription factor targets

Genes containing one or more binding sites for UniProt:Q8NHY6 (ZFP28) in their promoter regions (TSS -1000,+100 bp) as identified by GTRD version 20.06 ChIP-seq harmonization.

Members (133):
- RNU6-1078P (RNA, U6 small nuclear 1078, pseudogene)
- ENTPD5 (ectonucleoside triphosphate diphosphohydrolase 5)
- TEPSIN-AS1 (TEPSIN antisense RNA 1)
- MIR204 (microRNA 204)
- MARK4 (microtubule affinity regulating kinase 4)
- RNU6-409P (RNA, U6 small nuclear 409, pseudogene)
- HYDIN (HYDIN axonemal central pair apparatus protein)
- H2BC9 (H2B clustered histone 9)
- LINC02940 (long independently transcribed non-coding RNA 2940)
- MAP2K6-AS1 (MAP2K6 antisense RNA 1)
- PRKCH (protein kinase C eta)
- MIR548E (microRNA 548e)
- C12orf75 (chromosome 12 open reading frame 75)
- MIR4711 (microRNA 4711)
- BANP (BTG3 associated nuclear protein)
- THAP12P5 (THAP domain containing 12 pseudogene 5)
- IL6ST (interleukin 6 cytokine family signal transducer)
- MTND5P11 (MT-ND5 pseudogene 11)
- FNBP1L (formin binding protein 1 like)
- TMEM116 (transmembrane protein 116)
- LYRM4 (LYR motif containing 4)
- RIMBP2 (RIMS binding protein 2)
- FSIP2LP (fibrous sheath interacting protein 2 like, pseudogene)
- MGP (matrix Gla protein)
- ZFPM2 (zinc finger protein, FOG family member 2)
- RPL34P11 (ribosomal protein L34 pseudogene 11)
- RDH12 (retinol dehydrogenase 12)
- NEMF (nuclear export mediator factor)
- RAPGEF2 (Rap guanine nucleotide exchange factor 2)
- YWHAEP1 (tyrosine 3-monooxygenase/tryptophan 5-monooxygenase activation protein epsilon pseudogene 1)
- H3P3 (H3 histone pseudogene 3)
- CFL1P7 (cofilin 1 pseudogene 7)
- RPS15AP16 (ribosomal protein S15a pseudogene 16)
- PLAUR (plasminogen activator, urokinase receptor)
- MIR2113HG (MIR2113 host gene)
- MIR4422HG (MIR4422 host gene)
- LINC02013 (long independently transcribed non-coding RNA 2013)
- TTN-AS1 (TTN antisense RNA 1)
- IFNGR1 (interferon gamma receptor 1)
- ARPP21 (cAMP regulated phosphoprotein 21)
- DGKA (diacylglycerol kinase alpha)
- GPR160P1 (GPR160 pseudogene 1)
- LINC01620 (long independently transcribed non-coding RNA 1620)
- KRABD5 (KRAB domain containing 5)
- RASA2 (RAS p21 protein activator 2)
- SLC35A5 (solute carrier family 35 member A5)
- SPANXB1 (SPANX family member B1)
- RAB3IP (RAB3A interacting protein)
- SLC26A10P (solute carrier family 26 member 10, pseudogene)
- RN7SKP153 (RN7SK pseudogene 153)
- RNU6-226P (RNA, U6 small nuclear 226, pseudogene)
- PKIB (cAMP-dependent protein kinase inhibitor beta)
- ARHGAP27 (Rho GTPase activating protein 27)
- PDCL3P6 (PDCL3 pseudogene 6)
- THRB-AS1 (THRB antisense RNA 1)
- ANKMY2 (ankyrin repeat and MYND domain containing 2)
- B3GNTL1P2 (B3GNTL1 pseudogene 2)
- RNU4-71P (RNA, U4 small nuclear 71, pseudogene)
- SETP11 (SET pseudogene 11)
- H3C7 (H3 clustered histone 7)
- RPL5 (ribosomal protein L5)
- RFX2 (regulatory factor X2)
- ITFG2-AS1 (ITFG2 antisense RNA 1)
- MIR3910-1 (microRNA 3910-1)
- SLC25A21-AS1 (SLC25A21 antisense RNA 1)
- UBE2Q2 (ubiquitin conjugating enzyme E2 Q2)
- ZMYM4 (zinc finger MYM-type containing 4)
- MMP24OS (MMP24 opposite strand)
- SLC6A15 (solute carrier family 6 member 15)
- BTK (Bruton tyrosine kinase)
- DCLRE1C (DNA cross-link repair 1C)
- MIR3910-2 (microRNA 3910-2)
- BLM (BLM RecQ like helicase)
- NFKB2 (nuclear factor kappa B subunit 2)
- SLC1A4 (solute carrier family 1 member 4)
- PDZRN3 (PDZ domain containing ring finger 3)
- PIGFP2 (phosphatidylinositol glycan anchor biosynthesis class F pseudogene 2)
- MMS22L (MMS22 like, DNA repair protein)
- RPS13P3 (ribosomal protein S13 pseudogene 3)
- RMP24P1 (RMP24 pseudogene 1)
- RAB3IP-DT (RAB3IP divergent transcript)
- ENC1 (ectodermal-neural cortex 1)
- MTCO3P12 (MT-CO3 pseudogene 12)
- ATXN2 (ataxin 2)
- CELF2 (CUGBP Elav-like family member 2)
- LINC00339 (long independently transcribed non-coding RNA 339)
- ZNF790 (zinc finger protein 790)
- ZNF345 (zinc finger protein 345)
- RN7SL404P (RNA, 7SL, cytoplasmic 404, pseudogene)
- USP6NL (USP6 N-terminal like)
- ADAT1 (adenosine deaminase tRNA specific 1)
- PYM1 (PYM1 exon junction complex associated factor)
- GPR85 (G protein-coupled receptor 85)
- GAPDHP55 (glyceraldehyde 3 phosphate dehydrogenase pseudogene 55)
- MITF (melanocyte inducing transcription factor)
- MARCHF6 (membrane associated ring-CH-type finger 6)
- RPS23P9 (ribosomal protein S23 pseudogene 9)
- CTBP2 (C-terminal binding protein 2)
- LINC00343 (long independently transcribed non-coding RNA 343)
- DISC1 (DISC1 scaffold protein)
- PCM1 (pericentriolar material 1)
- CDC50B (cell division cycle 50 P4-ATPase accessory subunit B)
- TK2 (thymidine kinase 2)
- BZW2 (basic leucine zipper and W2 domains 2)
- ANKS1B (ankyrin repeat and sterile alpha motif domain containing 1B)
- CHN1 (chimerin 1)
- ENSG00000252904
- AGK (acylglycerol kinase)
- RNY3P4 (RNY3 pseudogene 4)
- LINC01585 (long independently transcribed non-coding RNA 1585)
- YWHAE (tyrosine 3-monooxygenase/tryptophan 5-monooxygenase activation protein epsilon)
- MAP2K6 (mitogen-activated protein kinase kinase 6)
- NDUFS2 (NADH:ubiquinone oxidoreductase core subunit S2)
- ZBTB46-AS1 (ZBTB46 antisense RNA 1)
- SPTBN2 (spectrin beta, non-erythrocytic 2)
- NDEL1 (nudE neurodevelopment protein 1 like 1)
- SELENOWP1 (selenoprotein W pseudogene 1)
- RNU6-1128P (RNA, U6 small nuclear 1128, pseudogene)
- MIOS-DT (MIOS divergent transcript)
- ZNF624 (zinc finger protein 624)
- YWHAEP5 (tyrosine 3-monooxygenase/tryptophan 5-monooxygenase activation protein epsilon pseudogene 5)
- P4HA2 (prolyl 4-hydroxylase subunit alpha 2)
- FBXO38 (F-box protein 38)
- SAMD14 (sterile alpha motif domain containing 14)
- IL17RD (interleukin 17 receptor D)
- VPS51 (VPS51 subunit of GARP complex)
- SETP16 (SET pseudogene 16)
- MTIF2 (mitochondrial translational initiation factor 2)
- DDX39A (DExD-box helicase 39A)
- PHLPP1 (PH domain and leucine rich repeat protein phosphatase 1)
- FAM230G (family with sequence similarity 230 member G)
- U8
- SNRPGP1 (small nuclear ribonucleoprotein polypeptide G pseudogene 1)

Publication: PMID 30445619
Exact source: Q8NHY6
